Organism: Mus musculus
Source: MSigDB 2026.2.Mm, GO biological process

Members (23):
- Edc4 (enhancer of mRNA decapping 4)
- Nudt3 (nudix hydrolase 3)
- Patl2 (protein associated with topoisomerase II homolog 2 (yeast))
- Dcp1b (decapping mRNA 1B)
- Lsm1 (LSM1 homolog, mRNA degradation associated)
- Dcps (decapping enzyme, scavenger)
- Pan3 (PAN3 poly(A) specific ribonuclease subunit)
- Dcp1a (decapping mRNA 1A)
- Zfp36 (zinc finger protein 36)
- Epha4 (Eph receptor A4)
- Noct (nocturnin)
- Nudt17 (nudix hydrolase 17)
- Caprin1 (cell cycle associated protein 1)
- Nudt12 (nudix hydrolase 12)
- Patl1 (protein associated with topoisomerase II homolog 1 (yeast))
- Eif4enif1 (eukaryotic translation initiation factor 4E nuclear import factor 1)
- Dcp2 (decapping mRNA 2)
- Fmr1 (fragile X messenger ribonucleoprotein 1)
- Edc3 (enhancer of mRNA decapping 3)
- Cnot4 (CCR4-NOT transcription complex, subunit 4)
- Cnot7 (CCR4-NOT transcription complex, subunit 7)
- Nudt16 (nudix hydrolase 16)
- Dxo (decapping exoribonuclease)

Set: GOBP_RNA_DECAPPING
RNA decapping
Exact source: GO:0110154
